Organism: Mus musculus
Source: miEAA, NPInter precursor

microRNAs (2):
mmu-mir-145a mmu-mir-214

microRNA set: Bloc1s1
